Organism: Mus musculus
Source: Gene Ontology annotations
Aspect: molecular function
Evidence codes: IBA biological aspect of ancestor; IDA direct assay

Genes annotated directly (1):
- Cd1d1 (CD1d1 antigen): enables, IDA PMID:14722359; IBA

GO term: endogenous lipid antigen binding
Binding to an endogenous cellular lipid antigen.
Identifier: GO:0030883
Parent terms: is a lipid antigen binding
